# triose-phosphate isomerase activity

Organism: Arabidopsis thaliana
Source: Gene Ontology annotations
Aspect: molecular function
Evidence codes: IBA biological aspect of ancestor; IDA direct assay; IEA electronic annotation

Catalysis of the reaction: D-glyceraldehyde 3-phosphate = dihydroxyacetone phosphate.

Genes annotated directly (2):
- TPI (triosephosphate isomerase): enables, IDA PMID:12881492; IEA; IBA
- TIM (triosephosphate isomerase): enables, IDA PMID:20097871; IEA; IBA

Identifier: GO:0004807
Parent terms: is a intramolecular oxidoreductase activity, interconverting aldoses and ketoses
